# hsa-miR-4691-5p

Organism: Homo sapiens
Source: Harmonizome dataset TargetScan Predicted Conserved microRNA Targets
Set type: microRNA
Association: target gene-microRNA associations predicted using conserved miRNA seed sequences
Measurement: association by computational motif search

Genes (333):
SNF8, ARHGEF33, CITED1, NECTIN2, NME8, KCNA5, SGTB, FBXW7, LMTK3, TENM1, LAMTOR5, EIF3A, TMEM200B, TMEM35A, ARPP21, SLMAP, NLRP5, DCAF11, ZNF618, EIF4G3, SCYL2, CARNMT1, ENKUR, FIGN, MRPS33,
DCDC1, ATP2A2, MTPN, LUZP6, SELENOP, USP34, LRRFIP2, SPRED1, ARFGEF3, POFUT3, TTPAL, GPAT4, GOLT1B, SYN2, NUS1, ZNF530, LIPG, MRPS7, SLITRK3, CCDC85C, AKAP5, DPYSL2, HNRNPA2B1, LDAH, F11R,
SOHLH1, ZNF189, ERLIN2, NEUROG2, TMEM123, RHO, PPP3R2, SOX2, COG5, MLLT1, C1QL4, SCMH1, CALCOCO1, RNF149, IGF2BP2, PRDM13, CYGB, TMSB10, FIMP1, TBC1D20, PDF, KLF8, CIPC, CASP9, BICRAL,
ZNF592, FOXN3, NPAS4, CDK12, GLG1, IPCEF1, TSPAN2, ZNF768, BAHD1, KLHL3, CD160, RPAP2, ACVR1, CACYBP, NADK2, GFAP, CARHSP1, CCNY, PRKCZ, TNFRSF8, MYT1L, RAB33B, AGMAT, ABLIM3, ARF6,
PHLPP2, CSMD3, MMP2, ZNF609, RNF111, ADAMTS14, FRS2, GDI1, BRCC3, SLC12A2, PDK3, CTXN2, LARP4, FBXO45, SORCS1, HEMK1, TOMM40L, IRAG1, FOXP1, ADRA1D, SHF, IKZF1, CBLL1, RAB11FIP3, VEZF1,
NCOA5, ZNF664, AFF4, ACVR2B, PYGO2, TMEM260, SENP6, CPEB2, C11orf58, ANO1, NCOA1, NLN, PHF8, POM121, ZCCHC13, POM121C, LOC100130705, CCL16, VGF, PEG3, APBA1, CCDC60, RLIM, DISP2, EID1,
NFIB, MARCHF1, FLT1, TOB2, BRME1, TMED7, TRPM7, TRAF5, PTOV1, VGLL4, UBE2J2, PKP1, ARSI, FBXL16, RTL5, SRCIN1, MARCHF3, SH3BP2, UBN2, PPP1R3D, ANKFY1, FAM76A, UBE4A, NDRG4, DCTN5,
SP3, ATAD1, CNBP, S1PR3, FGF5, PFKFB2, JAK3, ANK2, GCA, SLC6A16, NRAS, COL1A1, SAMD5, TBC1D1, SDC3, MEN1, SAMD4A, ADAMTS2, RPRD2, POU2F2, TLK2, RIMOC1, NGFR, TENT5B, PEA15,
PTAR1, AQP1, DAB2IP, MEIS1, MIDEAS, VDR, RIMKLA, SVOP, RNF24, SLC6A2, FHIP2B, GTPBP2, EIF4E3, UBQLN4, ELK1, APBB1, USP27X, GNG2, KDM5C, CHD3, NRIP3, CNIH2, AKAP6, EGR3, GREM1,
CEP170B, ITPKB, PALM2AKAP2, ALX4, KCNN3, GPR4, MBNL3, PRKAG1, MYLK4, FAM43B, TCF4, KCNJ9, CRKL, ZER1, SOX10, RUNX1, HNRNPUL1, CACNA1E, CIBAR2, PXMP4, DCX, CPM, EPB41L1, SOCS7, PLEKHG5,
ACACA, ITGA3, TSPAN3, RAB15, GPX4, TRIM35, OTULINL, TMTC1, ATG13, NIPAL3, GDNF, IRF2BP2, RAB5B, RELT, IRF5, TNK2, LUZP1, TRIO, NFATC4, SUSD6, SP1, IRGQ, RETREG2, UBFD1, EFNB3,
SSPN, TSR2, DSTYK, NEMP1, IGF2BP1, TRIM2, CDH5, SPRY4, AKT2, CLHC1, NECTIN1, ZBTB44, MAPT, MARK4, IQSEC2, PDE4A, CPEB3, SOBP, GIGYF2, LSAMP, ENAH, NOL4L, ARF3, SCRT1, MED1,
NRXN2, ZNF805, LEPROT, GFRA1, ST8SIA1, MEGF9, MTMR3, MEX3A, HAP1, KCTD12, AAK1, ZNF148, DENND5B, CYLD, C1orf21, NUAK1, SYNGAP1, FMNL3, TCEANC2, NUFIP2, SLC24A4, SH3PXD2A, SYT7, ANTXR2, CBX5,
CAMK2A, RUBCN, CYB561D1, LRRC15, INSR, TREML2, SHROOM4, HIF1AN

Link: http://www.targetscan.org/cgi-bin/targetscan/vert_70/targetscan.cgi?mirg=hsa-miR-4691-5p
